Organism: Homo sapiens
Source: Probes & Drugs

Targets (11):
- ALDH1A1 (aldehyde dehydrogenase 1 family member A1): biochemical pActivity 4.9
- HTT (huntingtin): biochemical pActivity 4.45
- KDM4E (lysine demethylase 4E): biochemical pActivity 4.4
- MAPT (microtubule associated protein tau): biochemical pActivity 4.88
- MITF (melanocyte inducing transcription factor): cellular pActivity 5.3
- NPC1 (NPC intracellular cholesterol transporter 1): biochemical pActivity 6.1
- PHKA2 (phosphorylase kinase regulatory subunit alpha 2): biochemical pActivity 4.85
- PKM (pyruvate kinase M1/2): biochemical pActivity 4.8
- RAB9A (RAB9A, member RAS oncogene family): biochemical pActivity 6.1
- RORC (RAR related orphan receptor C): biochemical pActivity 7.08
- TP53 (tumor protein p53): biochemical pActivity 5.9

Compound: PD148555
